Organism: Homo sapiens
Source: Human Protein Atlas

Genes (102):
- ARV1 (ARV1 fatty acid homeostasis modulator): (potential, p 1.36e-4)
- ASF1B (anti-silencing function 1B histone chaperone): (potential, p 7.57e-4)
- ATP13A5 (ATPase 13A5): (potential, p 1.56e-4)
- BARD1 (BRCA1 associated RING domain 1): (potential, p 9.55e-4)
- C1orf115 (chromosome 1 open reading frame 115): (potential, p 8.31e-4)
- CCDC51 (coiled-coil domain containing 51): (potential, p 4.31e-4)
- CD9 (CD9 molecule): (potential, p 5.09e-4)
- CDKN3 (cyclin dependent kinase inhibitor 3): (potential, p 8.62e-4)
- CEBPZOS (CEBPZ opposite strand): (potential, p 9.34e-5)
- CERS5 (ceramide synthase 5): (potential, p 7.64e-5)
- CHEK2 (checkpoint kinase 2): (potential, p 3.68e-7)
- CLCA2 (chloride channel accessory 2): (potential, p 4.12e-4)
- CPSF3 (cleavage and polyadenylation specific factor 3): (potential, p 8.12e-4)
- DBP (D-box binding PAR bZIP transcription factor): (potential, p 6.70e-4)
- DCUN1D5 (defective in cullin neddylation 1 domain containing 5): (potential, p 4.55e-4)
- DDX24 (DEAD-box helicase 24): (potential, p 1.75e-5)
- DIPK2A (divergent protein kinase domain 2A): (potential, p 9.15e-4)
- DPH5 (diphthamide biosynthesis 5): (potential, p 6.16e-4)
- DUSP14 (dual specificity phosphatase 14): (potential, p 8.45e-5)
- EIF1AX (eukaryotic translation initiation factor 1A X-linked): (potential, p 5.95e-4)
- EIPR1 (EARP complex and GARP complex interacting protein 1): (potential, p 7.08e-4)
- ELP4 (elongator acetyltransferase complex subunit 4): (potential, p 7.01e-4)
- EMILIN3 (elastin microfibril interfacer 3): (potential, p 9.92e-4)
- ENSG00000285526: (potential, p 6.65e-4)
- FARSA (phenylalanyl-tRNA synthetase subunit alpha): (potential, p 5.50e-4)
- FRA10AC1 (FRA10A associated CGG repeat 1): (potential, p 1.16e-4)
- FUNDC1 (FUN14 domain containing 1): (potential, p 8.72e-5)
- GABRR1 (gamma-aminobutyric acid type A receptor subunit rho1): (potential, p 3.28e-4)
- GBF1 (golgi brefeldin A resistant guanine nucleotide exchange factor 1): (potential, p 7.44e-4)
- GGCT (gamma-glutamylcyclotransferase): (potential, p 7.59e-4)
- GTF3C2 (general transcription factor IIIC subunit 2): (potential, p 6.03e-4)
- H2BC9 (H2B clustered histone 9): (potential, p 9.03e-4)
- HAUS5 (HAUS augmin like complex subunit 5): (potential, p 1.13e-4)
- HES6 (hes family bHLH transcription factor 6): (potential, p 4.47e-4)
- IGLV8-61 (immunoglobulin lambda variable 8-61): (potential, p 8.71e-4)
- IL36R (interleukin 36 receptor): (potential, p 6.53e-4)
- IRS4 (insulin receptor substrate 4): (potential, p 2.29e-4)
- ISM2 (isthmin 2): (potential, p 7.13e-5)
- JPH1 (junctophilin 1): (potential, p 1.55e-4)
- LARS1 (leucyl-tRNA synthetase 1): (potential, p 8.93e-4)
- LIPT1 (lipoyltransferase 1): (potential, p 6.49e-4)
- LMO4 (LIM domain only 4): (potential, p 5.19e-4)
- LYSMD1 (LysM domain containing 1): (potential, p 1.01e-4)
- MDH1 (malate dehydrogenase 1): (potential, p 7.33e-4)
- MRM2 (mitochondrial rRNA methyltransferase 2): (potential, p 4.80e-4)
- MSH2 (mutS homolog 2): (potential, p 1.22e-4)
- MTFP1 (mitochondrial fission process 1): (potential, p 9.84e-4)
- NBAS (NBAS subunit of NRZ tethering complex): (potential, p 3.62e-4)
- NOTCH2NLR (notch 2 N-terminal like R): (potential, p 7.98e-4)
- NPPC (natriuretic peptide C): (potential, p 4.39e-5)
- OTX1 (orthodenticle homeobox 1): (validated, p 2.47e-4)
- PABPN1 (poly(A) binding protein nuclear 1): (potential, p 8.15e-4)
- PAFAH1B3 (platelet activating factor acetylhydrolase 1b catalytic subunit 3): (potential, p 8.41e-4)
- PARL (presenilin associated rhomboid like): (potential, p 7.63e-4)
- PARPBP (PARP1 binding protein): (potential, p 3.82e-4)
- PCDH19 (protocadherin 19): (potential, p 6.56e-4)
- PCYOX1L (prenylcysteine oxidase 1 like): (potential, p 8.08e-4)
- PHB2 (prohibitin 2): (potential, p 4.55e-4)
- PLAAT1 (phospholipase A and acyltransferase 1): (potential, p 3.81e-4)
- PRDX2 (peroxiredoxin 2): (potential, p 6.05e-4)
- PRKACA (protein kinase cAMP-activated catalytic subunit alpha): (potential, p 8.02e-4)
- PSMA4 (proteasome 20S subunit alpha 4): (potential, p 8.10e-4)
- PSRC1 (proline and serine rich coiled-coil 1): (potential, p 3.85e-4)
- PTGR2 (prostaglandin reductase 2): (potential, p 2.64e-4)
- PUS7L (pseudouridine synthase 7 like): (potential, p 4.49e-4)
- RHBDD3 (rhomboid domain containing 3): (potential, p 9.30e-4)
- RNF167 (ring finger protein 167): (potential, p 2.66e-4)
- RNF181 (ring finger protein 181): (potential, p 6.06e-4)
- RPL13A (ribosomal protein L13a): (potential, p 9.49e-4)
- RPL36A-HNRNPH2 (RPL36A-HNRNPH2 readthrough): (potential, p 4.36e-4)
- RPS18 (ribosomal protein S18): (potential, p 9.97e-4)
- RPS27 (ribosomal protein S27): (potential, p 2.07e-4)
- SAP30 (Sin3A associated protein 30): (potential, p 8.48e-5)
- SERP1 (stress associated endoplasmic reticulum protein 1): (potential, p 6.52e-4)
- SERPINB13 (serpin family B member 13): (potential, p 5.11e-5)
- SIAH2 (siah E3 ubiquitin protein ligase 2): (potential, p 2.56e-4)
- SLC16A9 (solute carrier family 16 member 9): (potential, p 4.66e-5)
- SLC9A9 (solute carrier family 9 member A9): (potential, p 9.15e-4)
- SNRPA (small nuclear ribonucleoprotein polypeptide A): (potential, p 3.90e-4)
- SORD (sorbitol dehydrogenase): (potential, p 4.76e-5)
- SPRYD4 (SPRY domain containing 4): (potential, p 3.96e-4)
- TENM4 (teneurin transmembrane protein 4): (potential, p 5.25e-4)
- THAP8 (THAP domain containing 8): (potential, p 3.13e-4)
- TIMM21 (translocase of inner mitochondrial membrane 21): (potential, p 3.09e-4)
- TMA7 (translation machinery associated 7 homolog): (potential, p 1.62e-4)
- TRA2A (transformer 2 alpha homolog): (potential, p 2.44e-4)
- TRMT61B (tRNA methyltransferase 61B): (potential, p 7.92e-4)
- TTF2 (transcription termination factor 2): (potential, p 4.27e-4)
- TUBA1B (tubulin alpha 1b): (potential, p 8.01e-4)
- UBD (ubiquitin like modifier D): (potential, p 4.37e-4)
- UBE2S (ubiquitin conjugating enzyme E2 S): (potential, p 6.88e-4)
- UTS2B (urotensin 2B): (potential, p 9.86e-5)
- VRK1 (VRK serine/threonine kinase 1): (potential, p 1.32e-4)
- WDR62 (WD repeat domain 62): (potential, p 7.94e-4)
- WDR83OS (WD repeat domain 83 opposite strand): (potential, p 3.71e-4)
- WNK2 (WNK lysine deficient protein kinase 2): (potential, p 1.21e-4)
- XRCC1 (X-ray repair cross complementing 1): (potential, p 9.87e-5)
- ZBED11 (zinc finger BED-type containing 11): (potential, p 2.17e-4)
- ZNF180 (zinc finger protein 180): (potential, p 1.18e-4)
- ZNF614 (zinc finger protein 614): (potential, p 3.52e-6)
- ZSCAN21 (zinc finger and SCAN domain containing 21): (potential, p 2.07e-4)
- ZWINT (ZW10 interacting kinetochore protein): (potential, p 7.25e-4)

Gene class: Favorable prognostic genes in Lung Squamous Cell Carcinoma (TCGA)
